Organism: Homo sapiens
Source: Enrichr library lncHUB lncRNA Co-Expression
Set type: genes whose expression correlates most with the named gene across public RNA-seq samples
Resource: https://amp.pharm.mssm.edu/lnchub/

Genes (100):
- ACOT8 (acyl-CoA thioesterase 8)
- AMIGO3 (adhesion molecule with Ig like domain 3)
- ANKDD1A (ankyrin repeat and death domain containing 1A)
- ANKRD30BL (ankyrin repeat domain 30B like)
- ATG12 (autophagy related 12)
- ATP5F1D (ATP synthase F1 subunit delta)
- AXL (AXL receptor tyrosine kinase)
- BCL7C (BAF chromatin remodeling complex subunit BCL7C)
- BEND3 (BEN domain containing 3)
- BRICD5 (BRICHOS domain containing 5)
- C19orf12 (chromosome 19 open reading frame 12)
- C19orf18 (chromosome 19 open reading frame 18)
- C1orf50 (chromosome 1 open reading frame 50)
- C8orf89 (chromosome 8 open reading frame 89)
- CAPZA3 (capping actin protein of muscle Z-line subunit alpha 3)
- CCDC73 (coiled-coil domain containing 73)
- CCDC85B (coiled-coil domain containing 85B)
- CFAP44 (cilia and flagella associated protein 44)
- CHAD (chondroadherin)
- COLQ (collagen like tail subunit of asymmetric acetylcholinesterase)
- CZIB (CXXC motif containing zinc binding protein)
- DAOA (D-amino acid oxidase activator)
- DDR2 (discoidin domain receptor tyrosine kinase 2)
- DEFB108B (defensin beta 108B)
- DNLZ (DNL-type zinc finger)
- ELOB (elongin B)
- EVA1B (eva-1 homolog B)
- FAM186A (family with sequence similarity 186 member A)
- FAM209B (family with sequence similarity 209 member B)
- FEV (FEV transcription factor, ETS family member)
- FSTL1 (follistatin like 1)
- GADD45GIP1 (GADD45G interacting protein 1)
- GPX7 (glutathione peroxidase 7)
- GRK4 (G protein-coupled receptor kinase 4)
- INAFM1 (InaF motif containing 1)
- INSM1 (INSM transcriptional repressor 1)
- ITIH5 (inter-alpha-trypsin inhibitor heavy chain 5)
- KCNJ14 (potassium inwardly rectifying channel subfamily J member 14)
- LCORL (ligand dependent nuclear receptor corepressor like)
- LENG1 (leukocyte receptor cluster member 1)
- LENG9 (leukocyte receptor cluster member 9)
- LIN37 (lin-37 DREAM MuvB core complex component)
- LMX1A (LIM homeobox transcription factor 1 alpha)
- LOXHD1 (lipoxygenase homology PLAT domains 1)
- LSMEM2 (leucine rich single-pass membrane protein 2)
- MCMDC2 (minichromosome maintenance domain containing 2)
- METTL26 (methyltransferase like 26)
- MINAR2 (membrane integral NOTCH2 associated receptor 2)
- MRPL52 (mitochondrial ribosomal protein L52)
- NDUFA3 (NADH:ubiquinone oxidoreductase subunit A3)
- NDUFAF8 (NADH:ubiquinone oxidoreductase complex assembly factor 8)
- NICOL1 (NELL2 interacting cell ontogeny regulator 1)
- NPFF (neuropeptide FF-amide peptide precursor)
- NR2C2AP (nuclear receptor 2C2 associated protein)
- NYAP2 (neuronal tyrosine-phosphorylated phosphoinositide-3-kinase adaptor 2)
- OR2B3 (olfactory receptor family 2 subfamily B member 3)
- OR2V2 (olfactory receptor family 2 subfamily V member 2)
- OR51Q1 (olfactory receptor family 51 subfamily Q member 1)
- OR9Q1 (olfactory receptor family 9 subfamily Q member 1)
- P2RY11 (purinergic receptor P2Y11)
- PANO1 (proapoptotic nucleolar protein 1)
- PDZD7 (PDZ domain containing 7)
- PET100 (PET100 cytochrome c oxidase chaperone)
- PLAC8L1 (PLAC8 like 1)
- PLAC9 (placenta associated 9)
- PMFBP1 (polyamine modulated factor 1 binding protein 1)
- PNKP (polynucleotide kinase 3'-phosphatase)
- POLN (DNA polymerase nu)
- PROP1 (PROP paired-like homeobox 1)
- PTX3 (pentraxin 3)
- RAD9A (RAD9 checkpoint clamp component A)
- RBMX2 (RNA binding motif protein X-linked 2)
- RBP7 (retinol binding protein 7)
- RFX6 (regulatory factor X6)
- RP9 (RP9 pre-mRNA splicing factor)
- RPL21 (ribosomal protein L21)
- RPL27A (ribosomal protein L27a)
- RPL35 (ribosomal protein L35)
- RPL36 (ribosomal protein L36)
- RPLP2 (ribosomal protein lateral stalk subunit P2)
- S1PR2 (sphingosine-1-phosphate receptor 2)
- SAMD11 (sterile alpha motif domain containing 11)
- SCLT1 (sodium channel and clathrin linker 1)
- SNX21 (sorting nexin family member 21)
- SREK1IP1 (SREK1 interacting protein 1)
- SRPX (sushi repeat containing protein X-linked)
- SS18L2 (SS18 like 2)
- TGM7 (transglutaminase 7)
- THTPA (thiamine triphosphatase)
- TPH1 (tryptophan hydroxylase 1)
- TREH (trehalase)
- UBOX5 (U-box domain containing 5)
- UBXN11 (UBX domain protein 11)
- UGGT2 (UDP-glucose glycoprotein glucosyltransferase 2)
- WASHC1 (WASH complex subunit 1)
- ZNF133 (zinc finger protein 133)
- ZNF559 (zinc finger protein 559)
- ZNF560 (zinc finger protein 560)
- ZNF625 (zinc finger protein 625)
- ZNF692 (zinc finger protein 692)

Set: LINC02270
